sfrp2
Homo sapiens, Harmonizome dataset GeneRIF Biological Term Annotations

secreted frizzled-related protein 2. This gene encodes a member of the SFRP family that contains a cysteine-rich domain homologous to the putative Wnt-binding site of Frizzled proteins. SFRPs act as soluble modulators of Wnt signaling. Methylation of this gene is a potential marker for the presence of colorectal cancer. [provided by RefSeq, Jul 2008] (NCBI Entrez Gene Database, 6423)

Set type: biological term
Association: gene-biological term associations from literature-supported statements describing functions of genes
Measurement: association by literature curation

Genes (18):
- KRAS (KRas proto-oncogene, GTPase)
- SFRP1 (secreted frizzled related protein 1)
- SNAI2 (snail family transcriptional repressor 2)
- SFRP5 (secreted frizzled related protein 5)
- PPP3CA (protein phosphatase 3 catalytic subunit alpha)
- TMEFF2 (transmembrane protein with EGF like and two follistatin like domains 2)
- MGMT (O-6-methylguanine-DNA methyltransferase)
- CDKN2A (cyclin dependent kinase inhibitor 2A)
- DAPK1 (death associated protein kinase 1)
- HIC1 (HIC ZBTB transcriptional repressor 1)
- SFRP2 (secreted frizzled related protein 2)
- NFATC2 (nuclear factor of activated T cells 2)
- SFRP4 (secreted frizzled related protein 4)
- APC (APC regulator of Wnt signaling pathway)
- WIF1 (Wnt inhibitory factor 1)
- WNT5A (Wnt family member 5A)
- DKK3 (dickkopf Wnt signaling pathway inhibitor 3)
- DKK1 (dickkopf Wnt signaling pathway inhibitor 1)
